Organism: Homo sapiens
Source: Rat Genome Database disease ontology annotations
Evidence codes: EXP inferred from experiment; IAGP association of genotype and phenotype; IDA direct assay; IEP expression pattern; IMP mutant phenotype; ISO sequence orthology

Genes annotated directly (54):
- ADM (adrenomedullin): ISO PMID:15086360
- ALOX5 (arachidonate 5-lipoxygenase): ISO PMID:11832453
- ANGPT2 (angiopoietin 2): ISO PMID:19070926
- ARRB2 (arrestin beta 2): IEP PMID:24337852 | treatment, ISO PMID:24719556
- AVP (arginine vasopressin): EXP from CTD PMID:6696534; ISO PMID:18987488
- AVPR1A (arginine vasopressin receptor 1A): IEP PMID:12641544
- BDKRB2 (bradykinin receptor B2): ISO PMID:19950773
- CCL2 (C-C motif chemokine ligand 2): IEP PMID:17161183
- CPEB1 (cytoplasmic polyadenylation element binding protein 1): ISO PMID:26627607 | treatment, ISO PMID:26627607
- CPEB4 (cytoplasmic polyadenylation element binding protein 4): IEP PMID:26627607 | treatment, ISO PMID:26627607
- CX3CL1 (C-X3-C motif chemokine ligand 1): ISO PMID:21347560
- CX3CR1 (C-X3-C motif chemokine receptor 1): ISO PMID:21347560
- DBH (dopamine beta-hydroxylase): ISO PMID:19968782
- DCDC2 (doublecortin domain containing 2): IAGP from ClinVar PMID:25557784
- DDC (dopa decarboxylase): ISO PMID:18457899
- DGUOK (deoxyguanosine kinase): EXP from CTD
- DUSP1 (dual specificity phosphatase 1): ISO PMID:11679970; ISO PMID:11758828
- EDN1 (endothelin 1): ISO PMID:17214938
- EDNRA (endothelin receptor type A): ISO PMID:17214938
- EDNRB (endothelin receptor type B): ISO PMID:17214938
- F5 (coagulation factor V): IEP PMID:2777210
- FGFR2 (fibroblast growth factor receptor 2): ISO PMID:8644008
- GCH1 (GTP cyclohydrolase 1): treatment, ISO PMID:35004731
- GRK2 (G protein-coupled receptor kinase 2): ISO PMID:16142243 | treatment, ISO PMID:25469036
- HMOX1 (heme oxygenase 1): ISO PMID:16830363
- HSP90AA1 (heat shock protein 90 alpha family class A member 1): ISO PMID:19383083
- HSPB1 (heat shock protein family B (small) member 1): IAGP from ClinVar PMID:12372593
- IL1B (interleukin 1 beta): ISO PMID:15951934
- JAK2 (Janus kinase 2): severity, IMP PMID:26385087
- MAPK1 (mitogen-activated protein kinase 1): ISO PMID:11259371
- MTOR (mechanistic target of rapamycin kinase): treatment, ISO PMID:24404143
- NGFR (nerve growth factor receptor): ISO PMID:22292477
- NOS1 (nitric oxide synthase 1): treatment, ISO PMID:10727442
- NOS3 (nitric oxide synthase 3): EXP from CTD PMID:18070013; ISO PMID:10889169; ISO PMID:16142243 | treatment, ISO PMID:29263339
- NR1D1 (nuclear receptor subfamily 1 group D member 1): treatment, ISO PMID:24497272
- NR1H4 (nuclear receptor subfamily 1 group H member 4): treatment, ISO PMID:19418582
- PIK3R1 (phosphoinositide-3-kinase regulatory subunit 1): ISO PMID:11826414
- PKD1 (polycystin 1, transient receptor potential channel interacting): IAGP from ClinVar
- PRKCD (protein kinase C delta): IEP PMID:17659678
- PRL (prolactin): ISO PMID:17119344
- PTEN (phosphatase and tensin homolog): ISO PMID:14525948
- PTGS2 (prostaglandin-endoperoxide synthase 2): ISO PMID:17876871
- REN (renin): IDA PMID:12854169
- SERPINF1 (serpin family F member 1): ISO PMID:22024088
- SMPD1 (sphingomyelin phosphodiesterase 1): IAGP from ClinVar PMID:1618760
- TH (tyrosine hydroxylase): ISO PMID:19968782
- TIMP2 (TIMP metallopeptidase inhibitor 2): ISO PMID:17351970
- TJP2 (tight junction protein 2): IAGP from ClinVar PMID:25741868
- TMEM67 (transmembrane protein 67): IAGP PMID:29112083
- TNF (tumor necrosis factor): ISO PMID:9198288; ISO PMID:9834372 | treatment, ISO PMID:10070045; ISO PMID:7875478; ISO PMID:9537427
- TNFRSF13B (TNF receptor superfamily member 13B): IAGP from ClinVar PMID:16007086
- VASH1 (vasohibin 1): disease progression, ISO PMID:24390792 | treatment, IDA PMID:24390792
- VEGFA (vascular endothelial growth factor A): EXP from CTD PMID:18416461; ISO PMID:26627607
- XDH (xanthine dehydrogenase): ISO PMID:10562591

Further genes annotated to more specific terms (8):
SST MTHFR ITGB3 GIMAP5 ACE SERPINE1 JAG1 ALB

Disease: portal hypertension
Abnormal increase of resistance to blood flow within the hepatic PORTAL SYSTEM, frequently seen in LIVER CIRRHOSIS and conditions with obstruction of the PORTAL VEIN.
Identifier: DOID:10762
Synonyms: Cruveilhier Baumgarten Syndrome; NCPH
Parent terms: is a hepatic vascular disease
Child terms with annotated genes: esophageal varix (4); Noncirrhotic Portal Hypertension 1 (1); Banti's Syndrome (4); Noncirrhotic Portal Hypertension 2 (1)
